Organism: Candida dubliniensis CD36
Source: Gene Ontology annotations
Aspect: biological process
Evidence codes: IEA electronic annotation

Genes annotated directly (3):
- ESS1 (peptidylprolyl isomerase): acts upstream of or within, IEA
- CD36_40450 (chromatin-binding transcription coactivator): acts upstream of or within, IEA
- CD36_06280 (TFIIH complex serine/threonine-protein kinase subunit): acts upstream of or within, IEA

GO term: positive regulation of transcription initiation by RNA polymerase II
Any process that increases the rate, frequency or extent of a process involved in starting transcription from an RNA polymerase II promoter.
Identifier: GO:0060261
Synonyms: positive regulation of transcription initiation from RNA polymerase II promoter
Parent terms: is a positive regulation of transcription by RNA polymerase II; is a regulation of transcription initiation by RNA polymerase II; is a positive regulation of DNA-templated transcription initiation
Regulates: positively regulates transcription initiation at RNA polymerase II promoter
